microRNA set: GO0042584 chromaffin granule membrane
Species: Homo sapiens
Database: miEAA, miRWalk GO mature

microRNAs (5):
hsa-miR-125b-2-3p, hsa-miR-128-3p, hsa-miR-181a-5p, hsa-miR-335-5p, hsa-miR-34a-5p
